microRNA set: proline dipeptidase activity (GO:0102009)
Species: Homo sapiens
Database: miEAA, GO Annotations indirect mature

microRNAs (1):
- hsa-miR-423-3p
